Organism: Rattus norvegicus
Source: Gene Ontology annotations
Aspect: molecular function
Evidence codes: ISO sequence orthology

Genes annotated directly (1):
- Cyp4f18 (cytochrome P450, family 4, subfamily f, polypeptide 18): enables, ISO

GO term: 20-hydroxy-leukotriene B4 omega oxidase activity
Catalysis of the reaction: 20-hydroxy-leukotriene B4 + O2 + reduced [NADPH-hemoprotein reductase] = 20-oxo-leukotriene B4 + H+ + 2 H2O + oxidized [NADPH-hemoprotein reductase].
Identifier: GO:0097258
Synonyms: 20-hydroxy-leukotriene B4 omega-oxidase activity
Parent terms: is a monooxygenase activity; is a oxidoreductase activity, acting on CH-OH group of donors
